# glucagon receptor binding

Organism: Canis lupus familiaris
Source: Gene Ontology annotations
Aspect: molecular function
Evidence codes: IBA biological aspect of ancestor; IEA electronic annotation

Binding to a glucagon receptor.

Genes annotated directly (2):
- GCG (glucagon): enables, IBA; IEA
- GIP (gastric inhibitory polypeptide): enables, IBA; IEA

Identifier: GO:0031769
Parent terms: is a G protein-coupled receptor binding
